positive regulation of G2/M transition of mitotic cell cycle involved in cellular response to nitrogen starvation
Candida dubliniensis CD36, Gene Ontology annotations

Any positive regulation of G2/M transition of mitotic cell cycle that is involved in cellular response to nitrogen starvation.

Identifier: GO:1905287
Synonyms: positive regulation of mitotic entry involved in cellular response to nitrogen starvation
Parent terms: is a positive regulation of G2/M transition of mitotic cell cycle; part of cellular response to nitrogen starvation
Aspect: biological process
Evidence codes: IEA electronic annotation

Genes annotated directly (1):
- RIM15 (protein kinase): acts upstream of or within, IEA
